Organism: Mus musculus
Source: Enrichr library MGI Mammalian Phenotype Level 4 2024
Set type: genes associated with a phenotype
Resource: http://www.informatics.jax.org/

Genes (14):
- Adamts3 (ADAM metallopeptidase with thrombospondin type 1 motif 3)
- Camsap3 (calmodulin regulated spectrin-associated protein family, member 3)
- Cert1 (ceramide transporter 1)
- Col4a2 (collagen, type IV, alpha 2)
- Coro1c (coronin, actin binding protein 1C)
- Dbn1 (drebrin 1)
- Mllt3 (myeloid/lymphoid or mixed-lineage leukemia; translocated to, 3)
- Polb (polymerase (DNA directed), beta)
- Prmt7 (protein arginine N-methyltransferase 7)
- Pthlh (parathyroid hormone-like peptide)
- Setd5 (SET domain containing 5)
- Sh3pxd2a (SH3 and PX domains 2A)
- Wbp11 (WW domain binding protein 11)
- Wfikkn1 (WAP, FS, Ig, KU, and NTR-containing protein 1)

Gene set: Abnormal Cervical Rib MP:0008922
